# carbohydrate transmembrane transport

Organism: Bos taurus
Source: Gene Ontology annotations
Aspect: biological process
Evidence codes: IEA electronic annotation

The process in which a carbohydrate is transported across a membrane.

Genes annotated directly: involved in, IEA (6):
SLC5A11, SLC50A1, SLC5A9, TMEM144, SLC5A3, SLC5A10

Further genes annotated to more specific terms (31):
SLC5A4 SLC2A4 SLC2A9 SLC2A1 SLC26A7 INS SLC2A10 A0AAF6YHR7 SLC2A5 SLC27A1 DHRS7C SLC5A1 HNF1A AQP2 SLC2A12 SLC5A2 SLC2A2 SLC2A8 SLC2A3 SLC23A2 SLC45A1 FDFT1 ZDHHC7 AQP7 AQP3
AQP9 RAB4B SLC2A11 LOC538810 PDZK1IP1 AQP1

Identifier: GO:0034219
Synonyms: carbohydrate membrane transport; transmembrane carbohydrate transport
Parent terms: is a carbohydrate transport; is a transmembrane transport
Child terms with annotated genes: monosaccharide transmembrane transport (28); glycerol transmembrane transport (6); gluconate transmembrane transport (1); carbohydrate import across plasma membrane (17)
